SRF (part 1 of 3)
Homo sapiens, Harmonizome dataset ENCODE Transcription Factor Targets

serum response factor (c-fos serum response element-binding transcription factor). This gene encodes a ubiquitous nuclear protein that stimulates both cell proliferation and differentiation. It is a member of the MADS (MCM1, Agamous, Deficiens, and SRF) box superfamily of transcription factors. This protein binds to the serum response element (SRE) in the promoter region of target genes. This protein regulates the activity of many immediate-early genes, for example c-fos, and thereby participates in cell cycle regulation, apoptosis, cell growth, and cell differentiation. This gene is the downstream target of many pathways; for example, the mitogen-activated protein kinase pathway (MAPK) that acts through the ternary complex factors (TCFs). Two transcript variants encoding different isoforms have been found for this gene. [provided by RefSeq, May 2014] (NCBI Entrez Gene Database, 6722)

Link: http://www.ncbi.nlm.nih.gov/gene/6722
Set type: transcription factor
Association: target gene-transcription factor associations by binding of transcription factor near transcription start site of gene
Measurement: transcription factor DNA-binding by ChIP-seq

Genes (7718):
TAB3, HOXB9, FEN1, CKM, CALU, TMED5, NSUN5, RBM22, CYB561, SERTAD3, GNRHR2, MAP1LC3B, GPR63, LOC100130880, SNORA26, GPR132, UNC5B, HELQ, STK4, ULK3, FRA10AC1, PSEN2, ARPC4, PRPF38A, SBDSP1,
FLJ37035, LRRC56, ZNF254, NAA38, ACTR1B, GPR183, SURF4, MIR4264, NKX2-5, FUCA1, INCA1, GRWD1, CSNK1G2, TSR3, USP20, HSPA13, CD55, DNAJA2, BBOF1, GCC1, SNORD55, ATP5PD, RNF19A, CSTF2, PRICKLE4,
ALG14, RMDN1, CCDC157, AP1S3, RHEBL1, ARHGEF39, TRAPPC11, CPLX2, TBC1D10B, TSPAN9, INTS13, MGAT2, DUSP5, VCF1, NCAPD3, MKKS, NUDT13, ZNF543, BMAL2, FOXO1, SEZ6, CD83, EIF3A, SCAMP3, NEDD4L,
PCK1, SNHG3, PRPF8, ATG14, EHD3, CLINT1, LOC100128398, DDX59, EZR, PNKP, EFCAB14, NID1, GSR, TBCC, GDAP2, WASL, POLR2J4, SCLT1, JRKL, GP1BB, DCAF11, HES6, ZNF697, GSK3B, H4C2,
RFC4, MACROH2A1, EIF4A3, RAB14, ARHGEF1, ATP9B, CLPTM1L, MS4A1, EHD1, EXOC2, ISG20, SMC6, FARSA, SEC14L4, NGDN, TPCN1, HABP2, SNORD93, NTS, ANXA5, YJU2, SNORD139, PAK1, TPGS2, WDR1,
CASP9, POMP, NMT1, SDHAF2, DOK3, FBXO34, CCNP, PTBP1, PIGH, ZFAS1, GFER, ZNF626, ZNF556, LOC100294362, IFI27, SLC2A5, VCPIP1, QPCT, NBR1, PRKRA, EPHA10, BCL2L1, GIN1, SP4, DGKH,
CDK19, H2AC17, ECHDC1, MRM2, MPHOSPH9, TPTEP1, NUDT1, MS4A14, SLC7A1, HAPSTR1, VPS4B, ATG16L2, NLRP6, NAIF1, PNCK, GTPBP4, SFR1, RNF7, XPO4, RNF8, MRPL21, DKKL1, PKP2, STK36, EBF3,
FLNB, ZMYM4, UBFD1, SERTAD1, CBX5, PCMT1, SMPD4, TRAPPC2B, LOC374443, RPN2, UBL5, SDHAF3, S100A2, ABCE1, HDGF, PGS1, SLC38A2, SYNE2, ZNF696, MIR3124, KMT5A, RAB5C, DYNLL2, CCN2, THUMPD3,
FHOD1, LYRM9, DDX5, KLF5, ARRDC2, GTF2I, ANGEL1, MACC1, HR, WTIP, ARHGAP19, ST20-AS1, TRIM4, GFUS, ZNF503, DAPK3, TMEM41B, WARS1, SUCLG1, MIR3175, LCMT2, SDSL, AJUBA, PSMD9, GRPEL1,
CCM2, PPIG, SGSM2, PLEKHA3, CCAR1, TMEM245, SMC1A, SRRM3, PPM1A, MIR4651, MPDU1, ABCD3, HTR5A, WWTR1, LIMK2, MAN1B1, LIG4, PCNA, HSD17B11, DSTYK, SHTN1, MPP1, HCG25, NR4A2, MTREX,
ADAM10, DYM, TMEM175, AKIRIN1, RPS21, FBXO15, ZNF350, PRR14L, PCYOX1L, PRELID1, GABARAPL1, NMT2, NACA, ZNF738, SETBP1, PRIM2, EIF3D, CYP51A1, PXK, ELOA3P, FZD2, C2orf69, PGAM5, HSCB, RNF5,
CLIC2, KIF18B, ERH, PABIR1, GOLT1B, BCLAF1, LINC00313, CLTC, MIR153-1, PUS3, CIAO1, HOXA5, ZNF585B, ARSK, MIR4489, RHEX, AGTPBP1, GYS1, ZDHHC1, ADCK1, SMCHD1, ATAD3A, UPF3B, RASL12, KLHL31,
FKBP5, ERG28, UQCC1, TMEM214, EGR2, POLR3K, TMEM184C, ZCCHC14, ATF7IP, CBFA2T3, ZNF701, CWC25, SNAPC3, LOC100507462, CCDC71, FAM219A, TTLL7, H1-3, CYLD, DNAI4, PRPSAP2, CARM1, DGUOK, STX18, RPL18A,
ASCL1, UBQLN1, MYO18B, WDFY4, STK10, WDR25, ELK1, ACAT2, NSUN5P2, WWC2-AS2, PIGO, ZNHIT2, SLC25A29, MTM1, TPGS1, SOAT2, RBM14-RBM4, ICE1, MIR3960, EIF2B1, RANBP9, COX8A, SSX2IP, KLHL12, ZBTB3,
BCL2L14, CCNB1, HDAC8, FMNL3, ANKRD18B, SUCLG2, ZNF184, ZNF219, TENT5C, ACAP2, PIKFYVE, MYLK3, LOC100507634, PPP2R5D, CNKSR1, FADS3, ATP6V1C1, PIF1, C4orf46, HSPE1, CCNL1, CUL4A, SMYD1, ACTN1, TANK,
NCAPG2, VPS26A, ERCC4, CDIPT, ZC3H18, ANGPTL1, SNX2, CDC14B, PANK3, EMC9, GTF2H1, LCP1, ZNF45, LOC143666, SLC7A6OS, CCZ1, MARF1, MUM1, IL4R, POLR2K, LOC100272217, TPM1, TEX30, IRGQ, ZBTB6,
PROSER1, ADGRE1, MYO1E, UBE2C, TKTL1, FBXW11, MIX23, SCAMP4, NOPCHAP1, BET1L, APOO, ZDHHC24, CALR3, ATP8B1, ARAP2, MRPS16, RAB3A, MRPS24, ERLIN2, SSBP2, WNT6, TRIQK, EBF2, COQ8B, KMT5C,
TEX10, ELMO2, RGS2, SEPTIN2, MDM2, B4GALT6, TTC19, CALD1, IRAK4, MYO19, SETDB1, KIF20B, PABPC4L, PPM1J, FANCE, ZMAT2, ENTPD5, BZW1, HAUS6, TBC1D10A, NCBP2, C1QBP, ETF1, ADAT1, MS4A10,
DHRS4-AS1, CTIF, SLC35E4, PSMD5, AK9, ZCWPW1, SMYD4, CINP, SLC39A3, DCAF5, OGFOD3, MS4A7, TMEM116, RABGEF1, NUDT8, ZC3H6, ZNF552, ADGRF2P, COPS7B, THBS1, CHCHD7, TFDP3, DIABLO, FKBP14, RAD17,
TEX14, AKAP8L, BTAF1, ANO8, KAT14, TMEM143, MTOR, ATP5MC3, NEXN, TMBIM6, OMA1, MIR638, TECR, ZNF346, SNORD114-27, INKA2, ACOT8, NCBP3, LSM11, SHPK, PRCC, SVOP, CNTN1, SPMIP4, CCNI,
BPTF, ZNF548, SNTA1, EFCAB6, LINS1, DMWD, LRRC8A, PDSS2, LASP1, MIR27A, S100P, TNNC2, USP4, COMT, LCAT, SEZ6L2, SLC39A1, SAR1A, TMEM39A, CFAP52, CNOT6, TM7SF3, FN1, LOC728743, SWI5,
GPR158, SAMD10, TTLL5, GRK4, MARCHF7, SERPINB8, LSM3, BMF, MAOB, MIR1181, DHFR, RALY, ZSWIM3, MZF1, PGRMC2, MEGF8, TAF13, SURF2, AXL, KIAA0232, NR6A1, HCCS, LACTB, REL, CDC42,
LNX1, MIR4737, SLC25A51, STRN, CLASP1, ZNFX1, MIR4650-2, CPPED1, CRK, NT5C2, ZNF274, ZNF542P, STAT3, ORC3, GLIS3-AS1, OTUD3, TEX2, FOXP4, SART1, PLIN4, WSCD1, ERI2, RASGRP2, TLCD5, CENPA,
UBE2D3, EMC6, TYW3, SNORA13, CCNYL1, PDCD7, SRCAP, MIR636, FLT3LG, SHB, TMA16, UNK, LOC100506023, FANCA, H2BC5, CA3, METTL23, G2E3, COX14, PHF21A, HSPA2, H1-10-AS1, FAM161B, CCT5, SPRY4,
PFDN2, FOXN2, PLEKHG2, RTF1, LLGL1, MTMR12, RLF, RPS19, PLOD1, HERPUD1, ABHD11, RDH13, AGRN, INTS6, ZNF135, PDE8A, KCNH2, MIR3609, TPPP, PIGA, PPIL4, IMPDH2, POLR2M, H1-2, LINC01011,
BRME1, FBXL9P, PYGO2, ZNF155, CAB39, NELFB, LIAS, LINC00421, TOB2, JUND, ZNF296, RANBP1, HDDC3, STX4, CCZ1B, STAU1, UGDH, SLC35F5, MIR24-2, GARS1, ZNF569, ZNF493, KANSL2, SLC4A1AP, ATP5MF,
EML6, CCDC88A, NDUFV3, SLC3A2, SOX30, RIMOC1, FKBP9, PRDM10, AGPAT4, PLIN5, ENKD1, BRMS1, GADD45A, PPP2R1A, MRGPRF, ATP8A1, DEXI, UQCR11, RFESD, PSMB2, AGER, NSUN4, TTYH3, MIR3621, ARL4A,
LPCAT3, RAD50, EXTL3, SLC19A2, MIR484, ARV1, NAB2, ALG10, ANKRD13C, VTRNA1-2, GXYLT2, HDAC6, HNRNPU, CLPTM1, TVP23B, MRPS28, RUVBL2, GSTA4, RPL13AP20, SIKE1, CUL3, LINC00235, RNFT2, PTPN12, ANXA7,
MFAP3, WHAMM, STAM2, ANAPC2, SYS1, HECTD2, GPX4, SPTY2D1, MIR3652, COX15, TAOK3, FBXL15, RPUSD3, GID4, CCDC47, OCIAD1, TRAF2, ANO6, SDR39U1, ADAM22, LOC100630918, THEM4, IFT52, AKR1B15, PRPF18,
CIAPIN1, ZFTA, ABHD2, POLDIP3, NUP107, FRAT1, SPTSSB, MPC1, HMGN1, ITGB8, RNF138, LRRC14, EEF1A1, ZMYM1, CEP70, CDKN3, HRAS, RIF1, LOC643770, NKRF, UXT, MRPL12, IMPA1, ZFR, DVL1,
FANCG, IDNK, RHOBTB2, SCRN3, NFATC4, KISS1R, BABAM1, STIL, MIR2276, TUFT1, METTL16, DDX39B, MTMR9, CFAP68, RAD51, KDM5A, LOC401052, SEC63, METTL9, NRIP1, H2BC21, CLN8, CCNK, ARFGAP1, CHGB,
PHF19, MIR561, MUL1, H2BC15, MXRA7, FOXK2, ZNF599, CNOT12, ZNF326, ATG4B, KYAT3, CCDC28A, EEF2K, RETREG3, ZNF33A, PCMTD1, LINC01621, CYB561D2, SZRD1, KLHL7, ITPR2, ELP6, HIGD2A, CCNDBP1, CCDC88C,
SENP3, MAP2K1, JADE1, BEX3, FIGNL1, HSPH1, PRSS30P, TTC21B, ODAD3, DNAH9, RTEL1-TNFRSF6B, RECQL, NR2C1, CCDC106, RUFY2, POFUT1, ARL8A, TIMP3, SYNJ2, MAP3K5, ACTR1A, ZNF747, MGMT, TMEM50B, ABHD17A,
SP1, PPP3R1, HCFC1R1, EGR1, GTF2H2C_2, ESCO1, A2M, PPP4R1L, ZNF444, TMEM277P, RIC1, ZNF718, ANKRD42, PPP6C, MARCHF2, CMC4, ZNF549, TOMM40L, MADD, ACTL6A, ZNF841, MYBL1, REEP6, SMC3, FBLIM1,
ISCU, GEN1, TMEM242, SLC35A5, CYREN, PSMA6, ABITRAM, POLB, HERPUD2, PRDM10-DT, PSRC1, NOP16, PER2, SUMF1, PPP2R5A, RUNX3, PDE12, TPX2, IGF2R, C14orf119, FBLN7, ZNF862, CMSS1, DDX55, MRPL34,
RACK1, RPL13A, PET117, TYW5, FAM91A1, KRABD5, SZT2, KIF27, FOXH1, CYP4Z2P, TSPAN2, TBX18, ANKRD26P3, POGLUT1, SEMA4C, FAM32A, PLS1, NAA50, MCM6, ANXA11, STYXL1, GOLM2, MCM3, RPS15, ALDH7A1,
MIR4479, STAG3L4, IRAG1, MEX3A, TMEM72-AS1, UBAP2, C1QL1, AP1G2, ZNF547, MIR4449, ATP6V0D1, IFT70B, NMI, GLCCI1, NUMBL, UNC50, HSP90B1, ULK4, UBE2G1, MPND, SNORD59A, ANKRD34A, TET2, KDM5D, NDUFA12,
UBTD1, SNORD28, SCARNA17, FBXO38, FOXO3, SPTBN4, SMIM10, INA, RGL2, DIP2C-AS1, CCDC87, BOP1, NDUFV2, SLC19A1, HPRT1, HROB, TDG, IP6K2, TSHZ1, METAP1, BAHCC1, PPDPF, SNRPE, N4BP2, ZFP14,
MYORG, MEIG1, TRAF3IP3, PRIMPOL, EOGT, APOBEC3B, SCAI, ZSCAN25, KRT80, C9orf43, KANSL3, PIGG, ENO1-AS1, ZNG1A, ANKRD1, ZNF623, MUS81, ZNF302, ZNF165, GALP, SLC35C1, PTER, RCBTB1, SYS1-DBNDD2, USP12,
TRAPPC8, PABPC1, ELOVL5, MRPL44, TMEM198, PRPSAP1, VTRNA1-1, ATF4, CYRIB, CCDC102B, RUFY3, MDN1, CASP3, NCOR1, ARPP19, EPHB6, MED27, MED28, RADIL, TPP2, WLS, ZNF253, HPF1, RALGAPA2, CD2BP2,
POC5, PEX2, COQ10B, MBD5, FAH, KDM8, CYB5D1, RPL23, RAB39B, DUSP6, MFSD8, LOC100505549, IFT74, RNF185, DDOST, ROMO1, ZPR1, MSL3B, CCDC43, EIF2AK3, POR, LOC100288069, SNORD2, CUL1, HMG20A,
DOP1A, CAMK2D, GAS2L1, PHOSPHO2, EMD, C19orf48P, PIGW, ZBTB14, RARS1, ACADSB, C4orf33, TTI2, GTF2E1, ZNF3, MAPDA, UVRAG, RCSD1, RAD9B, FOXA1, DNM3OS, SP8, BUD31, DBP, MRPS17, OTUD5,
SNHG15, FBXO4, H2AX, OR4C46, CCDC159, GBP2, PPAN-P2RY11, KLRD1, RNASEH2C, SLC25A6, ACTR2, REX1BD, SNORD27, HMGN2, MSRB3, JMY, NUF2, CDK9, RNLS, BAG6, SLC7A5P2, CIMIP6, PDCL3, TP53RK, ZBTB39,
LCE3D, DYNC1H1, PTRH2, KIF3B, CABIN1, DGCR6L, UTP18, VIRMA, NPAS2, MTHFD1L, PRPF31, THAP2, ARHGEF17, PPIH, PPP1R7, CAND1, BEND5, OXLD1, RAPGEF1, NCF4, USO1, KCTD17, FAN1, CLCN7, KIFC3,
RFNG, C11orf96, UBE2T, DHX33, ENY2, MIR26B, PRKAR1B, UBE2S, SYT7, PHACTR4, LRRC46, MIR4482, XPOT, BLTP3A, TMTC3, ATG5, AGPAT1, ERLIN1, WBP11, FAHD2A, GMPPB, ATP5F1C, ABTB2, H4C3, ABCG5,
NCK1, ZNF354B, VPS45, GEMIN5, RHPN1, PPP1R26, CEP57L1, LMNB1, VTI1A, MBLAC2, ACBD6, EXOC5, TSR2, HEBP1, TTC1, ZFP62, DGKD, AVL9, POLG, PPARGC1A, CYFIP1, OGFOD2, ASCC2, SENP1, CFAP144,
PAN3, ATE1, LMF2, HSF2BP, RASEF, BAZ1B, LDAH, RPL13AP5, RRAGA, EIF2B3, SUPT16H, R3HDM4, GLI4, PLEKHG3, ATF2, RPL24, PHIP, MMP11, SETD1B, ARPC5L, WDR44, METTL4, TRRAP, MRPL38, PLAC8,
MIR3913-1, HS1BP3, BSCL2, CWF19L2, MRPL23, SNORD97, ATP5F1D, SAP30BP, PSMG4, POLR1C, RAPGEFL1, LOC100130417, RPP14, TBX3, MYL7, BOD1L1, CD53, CDC16, SLBP, INO80D, SP100, THG1L, H4C11, COX7C, ITGB3BP,
RNF25, OPA1, MAGEB16, TMED7, ATP6V0A2, GEMIN8P4, ABHD14A-ACY1, NSMCE2, MZT2B, ZNF91, RAD52, THYN1, B9D2, LOC647323, ASXL2, NOP56, GPR137, BTG3, RELA, RNF5P1, HIP1, LCLAT1, MIR1538, GORASP2, EIF3M,
COQ2, CTR9, FAM76B, RSPRY1, ZRANB2, SIRT4, LAMTOR5, BAG4, MIR210HG, NMNAT1, SESN2, MAP3K7, SRA1, DCUN1D3, IFT56, PNMA8A, ANKRD37, MIR92B, CCDC107, LUC7L2, MAP1LC3B2, INSIG1, MIR223, ITPRIP, SSH3,
SLC25A19, SLC9A1, MTHFSD, SRXN1, TSSC4, AHCYL2, BRD9, SNORD95, TMEM127, SBNO2, EIF2B4, RFX2, DDX20, NDUFA11, ENSA, ZNF706, BMS1P4, UBIAD1, SNORD54, COQ6, PIGC, VEZF1, TLE1, CXADR, ANKRD30BL,
TTC33, TMED10, LOC285484, SHARPIN, SF3A2, ATL2, TAF1B, STARD3NL, MIR3191, CEP76, SOX9, NR4A1, NT5C, LRRC10B, CPNE1, USP19, HYOU1, DPP8, VPS16, AREL1, VMA21, IPO8, PAXBP1, SNORD12, RAET1K,
PDCD10, SQLE, CSAG1, PKD1, SRSF8, AIP, ZBTB7A, ZNF318, RPLP0, KCTD6, ANKRD45, NUP42, TBC1D31, CILP, NTAN1, PLAA, LDB3, ANAPC15, CEP41, YIPF3, NAF1, GDAP1L1, VPS13A, TMEM115, EEF1AKMT1,
UCP2, CAPNS1, PLA2G6, ASPSCR1, ZNF565, BCAP29, CDC25B, NUDT6, SETMAR, FOXL2, BORCS8, TRPT1, JOSD1, RSBN1L, EXD2, STK25, NR4A3, E2F6, CRYZL1, PASK, SNORD114-29, SRSF4, EFTUD2, RNF216, CC2D2B,
PXMP2, SRP54, MTERF1, SNORA61, ZNF180, ALDH4A1, RPUSD2, TEX13A, CPLANE2, CCDC69, USP49, ZCCHC9, ITGA1, TIMCC, PRKRIP1, ZNF121, ZNF570, CSTB, MIR4678, ZNF589, TCF7, RUSF1, ZMIZ2, H3C12, NDUFS6,
TSPYL2, ZDHHC4, DAZAP2, ST20, LOC100507577, PCCB, TRAPPC9, HIGD2B, EIF4G1, TMEM14B, ZNF579, TMOD1, PSMB4, POLR2L, STAG1, TERC, H2AC19, SCARNA2, ARIH2OS, NPPB, ZNF221, TARS3, FANCC, PRDM8, ALKBH2,
MRPS34, CLMN, UBE2W, DDX39A, FABP6, PIGL, PRDX6, FLJ45079, HSPA12A, TPD52L2, SCARNA13, ANKRD65, C10orf88, AP1AR, MIER3, RAB30, MIR345, INTS7, RMND5B, EP400, LINC00466, LEO1, FNDC3A, FBXO22, NDUFAF5,
RRP1B, BMS1, ATP5MK, LRRC57, ARL1, MIR3193, PLEKHA8P1, SERINC5, HPS6, UBE2L3, ZNF335, PACC1, WBP2, FREM2, DNAJB12, MYO1F, TSNAXIP1, GJB1, BNIP1, SEPTIN7P9, BRIP1, FBXL19, RPL8, INPPL1, MUTYH,
MIR574, INF2, RNF114, TIMM50, RNF34, SNORD18A, FBXO33, JPX, MYL6, LPXN, H2AC6, DRAP1, ACOT9, BHLHE40, RFT1, EIF2A, ATXN2, NXT1, FERMT2, SLC9D1, EDEM3, COL23A1, TCF7L2, G6PD, TTC21A,
THSD1P1, LTBP1, ATP6V1G1, CES1, MDM4, CARS1, BAG2, TTC9C, ISOC2, CNOT7, WDR12, FGF2, MTSS2, BORCS6, CHMP1A, PPP1R8, SELENOW, C1GALT1C1, UBR4, IWS1, GSTK1, WAPL, ACTA1, ZBTB42, MANSC1,
CFAP263, KLK12, RANGAP1, ZNF34, RPS19BP1, SNRPD3, STBD1, AQR, OR2A14, UBE2E1, AP2B1, DNMBP, ZNF322, HEPH, LAPTM4A, TNNI3, CEP290, TPMT, MIR4469, DPM2, FBXW7, MRPS15, C18ORF21, LECT2, GATC,
ZNF678, D2HGDH, ACOT1, SLC17A2, OXA1L, AP3S2, URB1-DT, PKN2, LOC644656, FBXW5, MRPL2, DHRS7, DDX31, MNT, TRIM37, ARID2, ZNF224, MIR425, ZNF420, PIK3C3, FAM114A2, CCT6A2P, FAM53A, TMEM161A, IBTK,
JUNB, TRIP11, SPSB1, NOP9, SMG5, ZNF22, MAPKAPK2, MMS19, GLRX2, NUDT15, LRIG2, MAST2, RPL15, GOLGA3, LOC400548, ANKFY1, POU2F3, TMEM183BP, CKS2, SH3BP5L, GINS4, SPRING1, ABCA4, GYPC, ZNF252P,
GUK1, CCNQ, CDK1, CARINH, IGF2BP3, GTF2H2B, RGS9, ID2, HSD17B12, MIR4429, PMS1, LSM1, PRKCSH, ZNF35, AHSG, FBXO11, GUSBP11, MIR554, CFP, IMMT, SNX14, RBMX2, LINC00273, ZMIZ1, GLS,
CIMAP1D, SREK1IP1, RAB4B-EGLN2, KRT19, ZNF485, LOC728739, PRDM11, PPM1H, SPAG4, CIZ1, RCC1L, DMXL1, MRPS21, HINFP, SF3A3, CSPP1, MIR659, ATF1, MIR3654, ACTB, POLR3A, ZYX, CDADC1, ATP5MC2, BEND6,
TCFL5, TCF12, CFL1, SYNGR4, ADAR, PYM1, TIPRL, ANKRD10, HAGH, SMPD1, RILP, FUS, S1PR4, AXIN1, DPM1, LRCH3, MTRF1, KLF7, MIR3142, BLOC1S6, LATS2, USPL1, ADGRG7, PALM2AKAP2, FZR1,
TARS2, RNASE6, HMGCL, B3GAT3, ASB5, SGTA, EXOSC4, VPS37D, TMEM179B, PFKL, UBXN2B, CCDC102A, GPRC5A, HADH, DYNLT2B, GARIN5A, PDCD2, SPRY2, PRDX3, BCL10, CBX1, TLN1, CRYZ, SPDL1, CITED2,
TCEA1, PNN, KIAA1143, NXT2, PARD6B, ANKRA2, TRMT6, ZNF652, NT5DC1, TMEM106B, ANP32B, ZNF721, ZUP1, MITD1, NRG2, DYNC2I2, PSMC1, TERF2, CAPN15, UNC45B, MFAP3L, CIMAP1B, YPEL3, MRRF, CCT2,
ZHX1, RABGGTB, MIR128-1, METTL21A, CCDC169-SOHLH2, PGC, WASH2P, UBE2B, WDR11, KXD1, DUSP2, SAR1B, CDC14A, SLC8B1, RPL21, CD68, TMEM231, JOSD2, SNORD60, SRPRA, DDIT4, EDRF1, TOR2A, KTI12, TAF1D,
LRIF1, BCL2L12, IPPK, DCBLD2, KLLN, ERF, VAT1L, SLC33A2, ZNF544, DOHH, RBM41, CETN2, DHX15, GPHRA, SLC52A3, CHCHD5, OAT, LSG1, LOC389247, PLEKHA7, RALBP1, PTGR3, CCDC174, LOC100288748, GNB2,
TXNL1, SLC25A46, TM9SF2, ABI3, VEGFA, C1RL, POFUT3, CCNA2, E2F4, UBB, VMP1, ZW10, MAPK1IP1L, TMEM222, BMI1, DDHD1, TAT, ATP5MC1, PLAG1, XRCC2, ESRRA, ANKRD36, CHMP6, PHF20L1, GSTO2,
FOXL2NB, ZNG1E, RFX1, RPL9, NIF3L1, GGA1, TMEM191C, GPR18, EPS8, NLE1, CCR1, XBP1, AAR2, FHIP2A, LOC727710, WRAP73, AK8, KAT6B, EIF3G, SP110, SEC16A, SDHB, MALSU1, SKA2, H3C8,
BAZ2A, LOC145783, FAM120B, NR1H2, RPL22, DFFA, PTK2B, FAF1, CCNT2, SS18L1, ERC1, PTRHD1, STYX, MTERF3, TSTD2, SNW1, TRAK2, SEC23B, ZFP3, UFL1, SAFB, PEF1, TICRR, GTF2A1, TTF1,
ATP13A2, INSM2, RRM1, SNAI1, PAEP, NKAPD1, ANKRD54, RTP4, MSH3, PDZRN3, GNS, LTBP2, SOCS4, LARP7, THAP10, KALRN, TCIRG1, AVPI1, GORASP1, SSU72, ESPN, PTGR2, ZNF182, ZFAND1, ATG2B,
PINX1, ZNF223, CSTPP1, CHMP4A, RNU11, PFAS, NDUFA13, ZNF174, APMAP, PPP4R3B, NR1H3, ZNF628, FOXD4L3, MRPL45P2, GTF3C3, CFAP97, BLVRA, GK5, ARHGAP42, ZNF266, G6PC3, BIN1, DTYMK, NCBP1, KPTN,
DUS4L, ZNF416, BBS7, TUFM, AP5M1, GABPB1-IT1, NIPSNAP2, KANK2, TBPL1, LEMD2, MIR23A, LOC100134868, KCTD20, EP400P1, GABARAPL2, PEDS1, HSD17B4, STYK1, EXOC3L1, ADO, AQP8, MPV17L2, CSAD, REXO6P, ETHE1,
DOK4, MIMS2, BUB3, ZNF142, EEF1B2, GEMIN7, ATP13A1, INTS9, TSEN54, EIF4EBP2, MBNL1, SEC22C, TBK1, GMFB, CASP8AP2, DPP9, RASL10B, DLST, ALAS1, EDEM1, NSFL1C, GSTZ1, GMCL1, MTCH1, OTULIN,
TUBGCP5, SF3B4, SNORA17B, YEATS4, MSL3, ERCC6L2-AS1, DDB2, ZNF407, HACL1, TARDBP, ZKSCAN2, RTCA, STEEP1, RTEL1, SEPSECS, SNHG9, METTL2B, DPF3, BRCC3, EIF2S3, TUBA1B, DCAF17, MCM4, CHMP5, SNUPN,
DNAI7, ING2, BRF2, CDS1, MATCAP2, PABIR2, PTPN18, ORC2, FAM124B, DENND4B, KMT2E, DAPP1, SETDB2, MIR4738, ZWILCH, RPRD1B, SNX27, CYB561A3, HOMER3, DPH3, SNHG5, TRAP1, DYNLT2, BAG1, GGCX,
YAF2, LURAP1, NOL12, MMGT1, VDAC2, RPS25, CLCF1, MNAT1, SCN9A, ZNF20, KRT17, RGS5, PCF11, MIR142, SPATA33, MIR3153, ZNF23, SNORD68, CRNDE, LOC100132356, FASTK, ERCC6L2, RPL29, RAB22A, ADAT3,
STX12, HES3, INTS5, BARHL1, OSGEPL1, U2AF1, ABCB8, FAR1, RORC, ZNF391, ST13, SMOC1, ADSS2, MAPK6, ATP6V1G2, PAFAH1B2, H2BC12, PMVK, CDK12, NFXL1, C7orf25, IL17D, TMEM138, ZCCHC8, MIR4513,
MIR4779, YTHDC1, COXFA4L3, KEAP1, TPD52L1, ICOSLG, CARD8-AS1, LOC100507564, WASF1, UBE2K, PALS1, TBL2, MED20, IQCE, IFITM3, NOA1, TIMMDC1, SF3B2, TUG1, SPOCK1, PIM1, FANCB, REV1, SERPIND1, GBA1,
AFG3L1P, GREB1, CPEB3, ALAD, ACO1, SPG11, SYPL1, MIR3189, MDS2, CHAMP1, CATSPER2P1, MIR153-2, WWTR1-AS1, DDX19A, METTL8, ZNF487, MRGBP, MAP1S, KLHDC2, COQ3, ANKS1A, ITGB2, CYB5B, SNORA11B, CALCOCO2,
MYH10, CD46, BIRC3, SOD2, LRRC20, RILPL2, REEP2, ODR4, TRAPPC6B, USP15, DNAJC27, ZFAT, PIK3CG, MIB2, TRIM11, DNAJC5B, TSC1, IARS2, TGFA, SLC15A4, COA1, CDC37, COMMD3-BMI1, LOC645513, DENND5B,
AFMID, GANAB, PYCR2, PCED1A, PPAT, NOP10, RPS27L, JARID2, FKBP7, DNAJC2, GRK5, ZNF226, KCTD15, NUDCD3, ESF1, ZBTB1, SLC25A40, NAT10, CSNK1G3, LOC648691, RNF123, MLEC, BTF3, NUBP2, SLC31A1,
RPL10, TBC1D13, ACOX3, FIMP1, SNORD50A, ZNF584, CCDC59, METTL3, ZNF217, DDX47, CD5L, PHKA2, TMEM205, COQ4, HGS, SPATA13, TMEM38B, RBM17, BTG2, ADAM8, RAB5B, KLHL18, ANXA6, SNRPA1, KDM3A,
GXYLT1, SRRD, CAVIN2, PIH1D1, EMC7, HSPA1L, PTPN13, ISY1, GP1BA, CCDC9, HAUS4, DNALI1, RPL39, RIC8B, NOP14, EMSY, ZNF789, COL3A1, LONP2, PTMA, PPM1G, ZNF785, FBXO43, POLD1, TBCB,
USP30, RINT1, JAKMIP1, CCDC71L, TCEAL8, POFUT4, ITPR3, RDH11, KLHL11, DNM1, CIAO2B, SEL1L, CXorf58, SEPTIN6, RBPJ, SRP72, LAMTOR2, ETV3, WWC2, THOC6, GGH, CFAP410, DOCK8-AS1, MED15, HTT-AS,
WDR87, VTI1B, DDAH1, NDUFA7, PFKM, RFC3, ODAD4, SMARCAD1, SLC25A42, IRF7, RAB3C, KBTBD4, RBL2, MIR942, MAN2A2, KCTD5, MEGF9, FUBP3, NXF1, IKZF5, FZD1, LOC283922, SOAT1, LIMA1, RRN3P3,
BRAT1, RRP8, TMEM256-PLSCR3, SPAG8, CARD19, DUS2, ZNF233, ZNF331, ENTPD2, EIF1AX, CLNS1A, GDE1, MOB3C, HLCS, SNORD48, PAPOLA, GLE1, COPS2, RXYLT1, CLDN16, NEK8, F2RL1, ADORA3, TPT1, GM2A,
TDRD3, MIR19A, CENPO, IQGAP2, HSPBP1, GPRC5C, GAR1, USP22, PSMD13, CAPN2, ZNF268, CEP250, MANF, PSMD3, DSCAM-AS1, SMIM8, COPS8, GPR20, NR2C2, CTDSP1, SLC7A5, MRPL39, CGGBP1, DPAGT1, KPNA4,
SEPTIN7P2, NSL1, LXN, DUSP1, LOC728175, NIBAN2, THBS3, CIT, MIR663A, HOTAIR, NAA80, GTPBP1, CENPK, FICD, TMEM238, MYL6B, MINDY1, PEX11B, TRAIP, JPH2, YWHAB, BACC1, NDUFV1, NRAS, PALB2,
DNAAF2, FCRLB, C3orf38, CMC1, LRPPRC, DSCC1, VRK3, SNORD75, GOLPH3, KNG1, IFT172, EAF1, NEDD8, ACTC1, STX16, RPS6KA1, PPFIA4, UBE2Q2P1, MIR1292, TMEM123, DHODH, PPP2R5B, SUN1, FOSL2, DNAL1,
ZZZ3, AOPEP, GPR87, VGF, OXTR, TTBK2, TECPR2, RUNX1, TOGARAM1, RPS5, SERPINH1, SLC35H1, CFAP298, KCTD16, PEX13, TMEM126A, DDX1, BLTP2, ZNF74, PLA2G15, OTUD6B, SMAP1, ICA1L, DOK7, TOX4,
CAMTA1, DYRK3, BAG5, DNAJB2, PPP6R1, DNLZ, PRKAR1A, RELB, DDX49, CLCN3, PSMB7, CDK5, NETO2, CCS, ETFDH, QTGAL, ATG2A, TMEM160, SLC25A38, ZFP1, PPA2, CDK5RAP1, PRRT3, AMDHD2, MED25,
KIFAP3, HEXD, GEM, ZNF76, CDH5, EXD1, SGO2, SDHD, SRSF11, EPCAM, RETSAT, MXD1, POU3F4, OS9, ZNF799, AKR1B10, NR1D1, POPDC1, MRPL18, ACOT2, DALRD3, UBE4A, AKAP10, BBLN, DYNC2I1,
GUCD1, KLC4, STPG2, CAPZB, TSLIG3A, SNORD12C, DYNC1I2, PLPP2, SLC25A23, LOC100507557, ZNF461, PTH2, GDF3, FANK1, ESRP2, ZNF195, EGR3, JAK1, ZNF471, PAK4, TRAPPC10, CPSF3, CADM1, IKBKG, NCF2,
DCP1B, CCDC148, FNTA, PAICS, TDH, MIR4530, ERO1B, YDJC, EP300, SLC17A5, ZNF670-ZNF695, TRNT1, ZKSCAN8, LATS1, PITPNM1, ATP5MF-PTCD1, STOML2, FLNA, MFNG, EXOC7, PTPN4, TOM1, QNG1, BBS4, GPR108,
WDR62, MYL12A, CIB2, TCEA2, KPNA1, RBM48, CAMLG, ZNF517, MIR30C1, ZNF146, TOMM20, TMEM209, MRPS10, GAL3ST3, DUSP22, ENO1, CREB3L4, PCID2, ALG10B, SACM1L, MIR18A, CMAS, ZFP64, PHKG2, MAG,
GNAL, FBXL14, SLX9, GLIPR2, TBCD, MIR1281, SAXO2, EML2, MIR4784, HEXIM2, MST1, TESPA1, PVR, STRADA, ASCC3, GAK, WDR36, URB2, ETFA, BBIP1, SELENOH, ZNF577, TP53I3, ZNF850, ZSCAN12,
AKAP7, PPP4R3A, GOT2, TMEM243, EDN1, EPRS1, PRCD, RIOX1, COQ9, H4C6, ZNF622, EFL1, WDR55, MRPL13, MIR4515, PPP2R3B, PPP3CB, TSPAN4, C18orf32, BORCS5, TTLL10, TADA3, TMEM183A, GTF2H5, TCOF1,
PRKX, MPV17, IL38, SUGT1, SREK1, CAPRIN1, HADHB, GRSF1, TATDN2, SNORD42B, DBNDD1, IDI1, ARPC4-TTLL3, DTWD1, CEACAM19, AGK, SLC39A8, LOC81691, TIMM29, POLR1A, SEMA7A, EIF3F, SLC16A5, ATXN1L, LOC100505782,
CCT8, RUSC1-AS1, ST20-MTHFS, MCF2L2, OXSR1, CREB3, NEURL2, BECN1, RBM28, AAMDC, ZNF236, TPM3, SNHG1, OGDH, SELPLG, EIF4EBP1, HOOK3, ZFYVE1, CD74, ZC3H3, WASHC2A, DHDDS, CPE, BCL7B, S100PBP,
SNORA48, BAD, IGSF8, SLITRK5, HEXA, CFAP251, REXO4, STOML1, TLE3, PRCP, PSMD11, LOC100287042, NABP2, PPM1L, AIDA, SLC35B1, RSL1D1, CNST, PDS5A, DNAI1, FOS, ITGB1BP1, POLR3GL, RHOG, KCNH8
